Set: DG(18:0/0:0/16:1n7)
Species: Homo sapiens
Database: Harmonizome dataset HMDB Metabolites of Enzymes
Link: http://www.hmdb.ca/metabolites/HMDB56041
Set type: metabolite
Association: protein-metabolite associations by manual literature curation
Measurement: association by literature curation

Genes (108):
PLCH1 DGKQ SGMS2 MOGAT3 AWAT2 AGK PLCG1 CDC42BPB CDS2 DGKE DGKI DGKG PRKCA PLEKHM1 PRKCI CDIPT PLCE1 PRKCD PLCG2 CDS1 PNPLA4 PRKD2 PLCB4 PLPP2 AWAT1
PNLIPRP3 ROCK1 MOGAT2 PRKCZ CDC42BPG BRAF DGKK PRKCG PGS1 ARHGAP45 UNC13C SLC27A1 GMIP PNLIP DGKH CHPT1 GAL3ST1 PNLIPRP1 PNLIPRP2 ROCK2 TNS2 LIPG VAV2 PITPNM1 RAPGEF2
DGKB TRPC3 DGKD PRKCB LIPE PLCB2 KSR2 PRKD1 RASSF1 PNPLA2 DGKA MYO9B ARAF LIPF PLCB3 PCYT1A UNC13A DGAT2 LIPC PLPP3 ARHGEF2 RAF1 DAGLA PRKCQ PRKCH
RASGRP1 PLCH2 CEL TRPC6 PLCD1 VAV3 PRKD3 DGAT1 PNPLA3 DGAT2L6 ARHGAP29 STAC3 DEF8 ARHGEF28 AKAP13 UNC13B DAGLB SGMS1 CDC42BPA PLPP1 TRPC7 MOGAT1 CIT PLCD3 RASGRP2
PLCD4 PLCZ1 PLCB1 PRKCE PLEKHM3 KSR1 LPL RASGRP4
